Organism: Mus musculus
Source: Alliance of Genome Resources curated wild-type expression
Aspect: anatomical structure

Genes expressed here (95):
- Rgs2 (regulator of G-protein signaling 2): (TS23, RNA in situ) PMID:21267068
- Scrn1 (secernin 1): (TS23, RNA in situ) PMID:21267068
- Rnaset2a (ribonuclease T2A): (TS23, RNA in situ) PMID:21267068
- Shh (sonic hedgehog signaling molecule): (TS21, RNA in situ) PMID:7916661; (TS23, RNA in situ) PMID:21267068
- Stam2 (signal transducing adaptor molecule (SH3 domain and ITAM motif) 2): (TS24, knock-in reporter) PMID:22143071; (TS26, knock-in reporter) PMID:22143071; 5 more
- Map3k19 (mitogen-activated protein kinase kinase kinase 19): (TS23, RNA in situ) PMID:21267068
- Itgb1 (integrin beta 1 (fibronectin receptor beta)): (TS23, RNA in situ) PMID:21267068
- Hoxa5 (homeobox A5): (TS20, RNA in situ)
- Pbxip1 (pre B cell leukemia transcription factor interacting protein 1): (TS23, RNA in situ) PMID:21267068
- Elmo1 (engulfment and cell motility 1): (TS23, RNA in situ) PMID:21267068
- Pawr (pro-apoptotic WT1 regulator): (TS23, RNA in situ) PMID:21267068
- Wipi1 (WD repeat domain, phosphoinositide interacting 1): (TS23, RNA in situ) PMID:21267068
- Rai14 (retinoic acid induced 14): (TS23, RNA in situ) PMID:21267068
- Corin (corin, serine peptidase): (TS23, RNA in situ) PMID:21267068
- Hoxa4 (homeobox A4): (TS20, RNA in situ)
- Arf4 (ARF GTPase 4): (TS23, RNA in situ) PMID:21267068
- Slc14a1 (solute carrier family 14 (urea transporter), member 1): (TS23, RNA in situ) PMID:21267068
- Kank1 (KN motif and ankyrin repeat domains 1): (TS23, RNA in situ) PMID:21267068
- Sall1 (spalt like transcription factor 1): (TS23, RNA in situ) PMID:21267068
- Rhob (ras homolog family member B): (TS23, RNA in situ) PMID:21267068
- Ptgfrn (prostaglandin F2 receptor negative regulator): (TS23, RNA in situ) PMID:21267068
- Kcnj16 (potassium inwardly-rectifying channel, subfamily J, member 16): (TS23, RNA in situ) PMID:21267068
- Dnai4 (dynein axonemal intermediate chain 4): (TS23, RNA in situ) PMID:21267068
- Kif27 (kinesin family member 27): (TS23, RNA in situ) PMID:21267068
- Tmem59 (transmembrane protein 59): (TS23, RNA in situ) PMID:21267068
- Dusp14 (dual specificity phosphatase 14): (TS23, RNA in situ) PMID:21267068
- Anxa4 (annexin A4): (TS20, immunohistochemistry) PMID:8744441
- Lgmn (legumain): (TS23, RNA in situ) PMID:21267068
- Dnah9 (dynein, axonemal, heavy chain 9): (TS23, RNA in situ) PMID:21267068
- Arx (aristaless related homeobox): (TS23, RNA in situ) PMID:21267068
- Hoxa6 (homeobox A6): (TS20, RNA in situ)
- Dtx4 (deltex 4, E3 ubiquitin ligase): (TS23, RNA in situ) PMID:21267068
- Rnaset2b (ribonuclease T2B): (TS23, RNA in situ) PMID:21267068
- Susd2 (sushi domain containing 2): (TS23, RNA in situ) PMID:21267068
- Kif1b (kinesin family member 1B): (TS23, RNA in situ) PMID:21267068
- Lamp1 (lysosomal-associated membrane protein 1): (TS23, RNA in situ) PMID:21267068
- Unc45a (unc-45 myosin chaperone A): (TS23, RNA in situ) PMID:21267068
- Pde10a (phosphodiesterase 10A): (TS23, RNA in situ) PMID:21267068
- Nrp1 (neuropilin 1): (TS20, immunohistochemistry) PMID:8575331
- Kitl (kit ligand): (TS20, immunohistochemistry) PMID:10364428
- Drc1 (dynein regulatory complex subunit 1): (TS23, RNA in situ) PMID:21267068
- Ndn (necdin, MAGE family member): (TS23, RNA in situ) PMID:21267068
- Tm4sf1 (transmembrane 4 superfamily member 1): (TS23, RNA in situ) PMID:21267068
- Galnt1 (polypeptide N-acetylgalactosaminyltransferase 1): (TS20, RNA in situ) PMID:11159923
- Tle2 (transducin-like enhancer of split 2): (TS23, RNA in situ) PMID:21267068
- Slc4a4 (solute carrier family 4 (anion exchanger), member 4): (TS23, RNA in situ) PMID:21267068
- Gns (glucosamine (N-acetyl)-6-sulfatase): (TS23, RNA in situ) PMID:21267068
- Capn2 (calpain 2): (TS23, RNA in situ) PMID:21267068
- Gm2a (GM2 ganglioside activator protein): (TS23, RNA in situ) PMID:21267068
- Snx5 (sorting nexin 5): (TS23, RNA in situ) PMID:21267068
- Pcyox1 (prenylcysteine oxidase 1): (TS23, RNA in situ) PMID:21267068
- Fgfbp3 (fibroblast growth factor binding protein 3): (TS23, RNA in situ) PMID:21267068
- Tjp1 (tight junction protein 1): (TS23, RNA in situ) PMID:21267068
- Tmem254 (transmembrane protein 254): (TS23, RNA in situ) PMID:21267068
- Prune2 (prune homolog 2): (TS23, RNA in situ) PMID:21267068
- Plce1 (phospholipase C, epsilon 1): (TS23, RNA in situ) PMID:21267068
- Ccdc3 (coiled-coil domain containing 3): (TS23, RNA in situ) PMID:21267068
- Foxp2 (forkhead box P2): (TS23, RNA in situ) PMID:21267068
- Wdpcp (WD repeat containing planar cell polarity effector): (TS23, RNA in situ) PMID:21267068
- Hoxa3 (homeobox A3): (TS20, RNA in situ)
- Lpin1 (lipin 1): (TS23, RNA in situ) PMID:21267068
- Firre (functional intergenic repeating RNA element): (TS23, RNA in situ) PMID:21267068
- Sirpa (signal-regulatory protein alpha): (TS23, RNA in situ) PMID:21267068
- Pdcd4 (programmed cell death 4): (TS23, RNA in situ) PMID:21267068
- Hoxc6 (homeobox C6): (TS20, RNA in situ)
- Galnt16 (polypeptide N-acetylgalactosaminyltransferase 16): (TS23, RNA in situ) PMID:21267068
- Garem1 (GRB2 associated regulator of MAPK1 subtype 1): (TS23, RNA in situ) PMID:21267068
- Nwd1 (NACHT and WD repeat domain containing 1): (TS23, RNA in situ) PMID:21267068
- Foxk1 (forkhead box K1): (TS23, RNA in situ) PMID:21267068
- Iqcj (IQ motif containing J): (TS23, RNA in situ) PMID:21267068
- Sh2d4a (SH2 domain containing 4A): (TS23, RNA in situ) PMID:21267068
- Slc44a5 (solute carrier family 44, member 5): (TS23, RNA in situ) PMID:21267068
- Qpct (glutaminyl-peptide cyclotransferase (glutaminyl cyclase)): (TS23, RNA in situ) PMID:21267068
- Gba2 (glucosidase beta 2): (TS23, RNA in situ) PMID:21267068
- Gpr37 (G protein-coupled receptor 37): (TS23, RNA in situ) PMID:21267068
- Hes3 (hes family bHLH transcription factor 3): (TS20, RNA in situ) PMID:9152013
- Snx18 (sorting nexin 18): (TS23, RNA in situ) PMID:21267068
- Lrp1b (low density lipoprotein-related protein 1B): (TS23, RNA in situ) PMID:21267068
- Lamp5 (lysosomal-associated membrane protein family, member 5): (TS23, RNA in situ) PMID:21267068
- Crim1 (cysteine rich transmembrane BMP regulator 1): (TS21, RNA in situ) PMID:10642437
- Fam167a (family with sequence similarity 167, member A): (TS23, RNA in situ) PMID:21267068
- Mmp11 (matrix metallopeptidase 11): (TS23, RNA in situ) PMID:21267068
- Hes1 (hes family bHLH transcription factor 1): (TS23, RNA in situ) PMID:21267068
- Prdx6 (peroxiredoxin 6): (TS23, RNA in situ) PMID:21267068
- Lrpap1 (low density lipoprotein receptor-related protein associated protein 1): (TS23, RNA in situ) PMID:21267068
- Cfap126 (cilia and flagella associated protein 126): (TS23, RNA in situ) PMID:21267068
- Pdlim5 (PDZ and LIM domain 5): (TS23, RNA in situ) PMID:21267068
- Tspan11 (tetraspanin 11): (TS23, RNA in situ) PMID:21267068
- Dclk1 (doublecortin-like kinase 1): (TS23, RNA in situ) PMID:21267068
- Sorcs2 (sortilin-related VPS10 domain containing receptor 2): (TS22, RNA in situ) PMID:11165493; (TS20, RNA in situ) PMID:11165493
- Galnt2 (polypeptide N-acetylgalactosaminyltransferase 2): (TS20, RNA in situ) PMID:11159923
- Yju2 (YJU2 splicing factor): (TS23, RNA in situ) PMID:21267068
- Ca5b (carbonic anhydrase 5B): (TS23, RNA in situ) PMID:21267068
- 9330159H11Rik (RIKEN cDNA 9330159H11 gene): (TS23, RNA in situ) PMID:21267068
- Serinc5 (serine incorporator 5): (TS23, RNA in situ) PMID:21267068

Structure: medulla oblongata floor plate
Identifier: EMAPA:17551
Parent terms: is a floor plate; part of medulla oblongata
